nuclear-transcribed mRNA catabolic process, no-go decay
Mus musculus, Gene Ontology annotations

The chemical reactions and pathways resulting in the breakdown of the transcript body of a nuclear-transcribed mRNA with stalls in translation elongation.

Identifier: GO:0070966
Synonyms: no-go decay; no-go mRNA decay; nuclear-transcribed mRNA breakdown, no-go decay; nuclear-transcribed mRNA catabolism, no-go decay; nuclear-transcribed mRNA degradation, no-go decay
Parent terms: is a nuclear-transcribed mRNA catabolic process
Aspect: biological process
Evidence codes: IBA biological aspect of ancestor; IEA electronic annotation; IMP mutant phenotype; ISO sequence orthology; ISS sequence or structural similarity

Genes annotated directly (7):
- Cnot6 (CCR4-NOT transcription complex, subunit 6): involved in, ISS; IEA; ISO
- Csde1 (cold shock domain containing E1, RNA binding): involved in, IEA; ISO
- Gtpbp2 (GTP binding protein 2): acts upstream of or within, IMP PMID:25061210
- Hbs1l (Hbs1-like (S. cerevisiae)): involved in, ISS; ISO
- Pde6c (phosphodiesterase 6C, cGMP specific, cone, alpha prime): involved in, IEA; ISO
- Pelo (pelota mRNA surveillance and ribosome rescue factor): involved in, IEA; ISS; IBA; ISO
- Tesk1 (testis specific protein kinase 1): involved in, IMP PMID:30115939
